ankyloblepharon-ectodermal defects-cleft lip/palate syndrome
Danio rerio, Alliance of Genome Resources disease annotations

An ectodermal dysplasia that is characterized by ankyloblepharon filiforme adnatum and cleft lip and palate, and that has material basis in heterozygous mutation in the tumor protein p63 (TP63) gene on chromosome 3q27.

Identifier: DOID:0090119
Synonyms: AEC syndrome; ANKYLOBLEPHARON-ECTODERMAL DEFECTS-CLEFT LIP/PALATE; Ankyloblepharon-Ectodermal Defects-Cleft Lip and Palate Syndrome; Ankyloblepharon-Ectodermal Defects-Cleft Lip-Cleft Palate; Hay-Wells syndrome; Hay-Wells syndrome dominant form
Parent terms: is a autosomal dominant disease; is a ectodermal dysplasia; is a cleft palate; is a Eye Abnormalities; is a cleft lip
Evidence codes: IEA electronic annotation

Associated genes (1):
- tp63 (tumor protein p63): implicated via orthology, IEA based on TP63 (Hsa), Trp63 (Mmu)
